# Bardet-Biedl syndrome 12

Organism: Danio rerio
Source: Alliance of Genome Resources disease annotations
Evidence codes: IEA electronic annotation

A Bardet-Biedl syndrome that has material basis in homozygous or compound heterozygous mutation in the BBS12 gene on chromosome 4q27.

Associated genes (1):
- bbs12 (Bardet-Biedl syndrome 12): implicated via orthology, IEA based on BBS12 (Hsa)

Identifier: DOID:0110134
Synonyms: Bardet-Biedl syndrome type 12; BBS12; BBS12-related ciliopathy; BBS12-related condition
Parent terms: is a Bardet-Biedl syndrome
